# Myocd (myocardin)

Organism: Mus musculus
Source: TFLink, small- and large-scale evidence

Targets (4):
- Acta2 (actin alpha 2, smooth muscle, aorta)
- Mylk (myosin, light polypeptide kinase)
- Tagln (transgelin)
- Tgfb1i1 (transforming growth factor beta 1 induced transcript 1)
